voltage-gated calcium channel activity
Homo sapiens, Gene Ontology annotations

Enables the transmembrane transfer of a calcium ion by a voltage-gated channel. A voltage-gated channel is a channel whose open state is dependent on the voltage across the membrane in which it is embedded.

Identifier: GO:0005245
Synonyms: depolarization-activated voltage gated calcium channel activity; depolarization-activated voltage-gated calcium channel; depolarization-activated voltage-gated calcium channel activity; voltage gated calcium channel activity; voltage-dependent calcium channel activity; voltage-gated calcium ion channel activity
Parent terms: is a calcium channel activity; is a voltage-gated monoatomic cation channel activity
Child terms with annotated genes: high voltage-gated calcium channel activity (14); low voltage-gated calcium channel activity (2); voltage-gated calcium channel activity involved in cardiac muscle cell action potential (5); voltage-gated calcium channel activity involved in regulation of cytosolic calcium levels (5)
Aspect: molecular function
Evidence codes: IBA biological aspect of ancestor; IDA direct assay; IEA electronic annotation; IGI genetic interaction; IMP mutant phenotype; ISS sequence or structural similarity; NAS non-traceable author statement; TAS traceable author statement

Genes annotated directly (38):
- OPRM1 (opioid receptor mu 1): enables, ISS
- CACNG4 (calcium voltage-gated channel auxiliary subunit gamma 4): contributes to, IEA | enables, IEA; IBA
- CATSPER4 (cation channel sperm associated 4): enables, ISS; IBA; IEA
- CACNB4 (calcium voltage-gated channel auxiliary subunit beta 4): contributes to, IDA PMID:16525042 | enables, IEA
- CACNG3 (calcium voltage-gated channel auxiliary subunit gamma 3): enables, NAS PMID:10221464; IBA
- CACNB3 (calcium voltage-gated channel auxiliary subunit beta 3): contributes to, IDA PMID:11160515 | enables, TAS PMID:8119293; IEA
- CATSPER1 (cation channel sperm associated 1): enables, IDA PMID:14657352; IBA; IEA
- CACHD1 (cache domain containing 1): enables, IBA
- CACNG7 (calcium voltage-gated channel auxiliary subunit gamma 7): enables, NAS PMID:11170751; IBA
- CACNB1 (calcium voltage-gated channel auxiliary subunit beta 1): enables, TAS PMID:1385409; IEA
- CACNA1E (calcium voltage-gated channel subunit alpha1 E): enables, IMP PMID:30343943; IDA PMID:7536609; IDA PMID:8071363; TAS PMID:8071363; 1 more
- NCS1 (neuronal calcium sensor 1): enables, ISS
- CACNA1I (calcium voltage-gated channel subunit alpha1 I): enables, TAS PMID:10454147; IDA PMID:10749850; IDA PMID:12080115; IMP PMID:33704440; 1 more
- CACNA2D4 (calcium voltage-gated channel auxiliary subunit alpha2delta 4): enables, IDA PMID:12181424; IBA
- CACNG8 (calcium voltage-gated channel auxiliary subunit gamma 8): enables, NAS PMID:11170751; IBA
- CACNA2D2 (calcium voltage-gated channel auxiliary subunit alpha2delta 2): enables, IBA
- CATSPER3 (cation channel sperm associated 3): enables, ISS; IBA; IEA
- CACNA1F (calcium voltage-gated channel subunit alpha1 F): enables, IMP PMID:12111638; IDA PMID:15897456; IDA PMID:27226626; IEA
- CACNA1A (calcium voltage-gated channel subunit alpha1 A): enables, IDA PMID:10753886; IDA PMID:12451115; IGI with CACNA2D1, CACNB1 PMID:21883149; IEA
- CACNA1D (calcium voltage-gated channel subunit alpha1 D): enables, IDA PMID:11160515; IDA PMID:18482979; IDA PMID:21131953; IMP PMID:23913001; 1 more
- CACNA2D3 (calcium voltage-gated channel auxiliary subunit alpha2delta 3): enables, IBA; IEA
- TMC1 (transmembrane channel like 1): enables, IBA; IEA
- TMC2 (transmembrane channel like 2): enables, IBA; IEA
- PKD2 (polycystin 2, transient receptor potential cation channel): enables, IDA PMID:11252306; IDA PMID:15692563; IBA
- CATSPER2 (cation channel sperm associated 2): enables, IDA PMID:21412338; IEA
- TPCN2 (two pore segment channel 2): enables, ISS
- CACNA1C (calcium voltage-gated channel subunit alpha1 C): enables, IDA PMID:11741969; IDA PMID:12130699; IDA PMID:12176756; IMP PMID:15863612; 16 more
- CACNA1S (calcium voltage-gated channel subunit alpha1 S): enables, IMP PMID:28012042; IDA PMID:9852570; IEA
- CACNA1G (calcium voltage-gated channel subunit alpha1 G): enables, IDA PMID:10648811; IDA PMID:10692398; IMP PMID:29878067; IEA
- CACNA1B (calcium voltage-gated channel subunit alpha1 B): enables, IDA PMID:1321501; TAS PMID:1321501; IMP PMID:25296916; IEA
- TRPV1 (transient receptor potential cation channel subfamily V member 1): enables, TAS
- CACNB2 (calcium voltage-gated channel auxiliary subunit beta 2): enables, IDA PMID:1309651; IEA
- CACNA2D1 (calcium voltage-gated channel auxiliary subunit alpha2delta 1): contributes to, IDA PMID:11160515; IDA PMID:17224476; IEA | enables, IDA PMID:1309651; IGI with CACNA1A, CACNB1 PMID:21883149; IBA
- CACNG5 (calcium voltage-gated channel auxiliary subunit gamma 5): enables, TAS PMID:10613843; IBA
- CACNA1H (calcium voltage-gated channel subunit alpha1 H): enables, IMP PMID:24277868; IMP PMID:25907736; IMP PMID:27729216; IDA PMID:9930755; 1 more
- CACNG6 (calcium voltage-gated channel auxiliary subunit gamma 6): enables, NAS PMID:11170751
- RYR1 (ryanodine receptor 1): enables, ISS; IEA
- CACNG2 (calcium voltage-gated channel auxiliary subunit gamma 2): enables, TAS PMID:10221464; IEA; IBA

Genes annotated directly: enables, IEA (4):
CALHM1, TRPA1, GRM7, CACNG1

Shown not to apply (1):
- TPCN2 : enables, IDA PMID:23063126

Complexes and other annotated entities (18):
- Cav1.2 voltage-gated calcium channel complex, CACNA2D1-CACNB3 variant: enables, IDA PMID:27481713
- Cav1.1 voltage-gated calcium channel complex, CACNA2D4-CACNB4-CACNG1 variant: enables, NAS PMID:22982493
- Cav1.1 voltage-gated calcium channel complex, CACNA2D3-CACNB2-CACNG1 variant: enables, NAS PMID:22982493
- Cav1.1 voltage-gated calcium channel complex, CACNA2D4-CACNB1-CACNG1 variant: enables, NAS PMID:22982493
- Cav1.1 voltage-gated calcium channel complex, CACNA2D4-CACNB2-CACNG1 variant: enables, NAS PMID:22982493
- Cav1.1 voltage-gated calcium channel complex, CACNA2D3-CACNB1-CACNG1 variant: enables, NAS PMID:22982493
- Cav1.1 voltage-gated calcium channel complex, CACNA2D2-CACNB2-CACNG1 variant: enables, NAS PMID:22982493
- Cav1.1 voltage-gated calcium channel complex, CACNA2D2-CACNB3-CACNG1 variant: enables, NAS PMID:22982493
- Cav1.1 voltage-gated calcium channel complex, CACNA2D1-CACNB1-CACNG1 variant: enables, NAS PMID:22982493
- Cav1.1 voltage-gated calcium channel complex, CACNA2D2-CACNB4-CACNG1 variant: enables, NAS PMID:22982493
- Cav1.1 voltage-gated calcium channel complex, CACNA2D3-CACNB4-CACNG1 variant: enables, NAS PMID:22982493
- Cav1.1 voltage-gated calcium channel complex, CACNA2D1-CACNB3-CACNG1 variant: enables, NAS PMID:27273705
- Cav1.1 voltage-gated calcium channel complex, CACNA2D1-CACNB2-CACNG1 variant: enables, NAS PMID:27273705
- Cav1.1 voltage-gated calcium channel complex, CACNA2D1-CACNB4-CACNG1 variant: enables, NAS PMID:27273705
- Cav1.1 voltage-gated calcium channel complex, CACNA2D2-CACNB1-CACNG1 variant: enables, NAS PMID:22982493
- Cav1.1 voltage-gated calcium channel complex, CACNA2D3-CACNB3-CACNG1 variant: enables, NAS PMID:22982493
- Cav1.1 voltage-gated calcium channel complex, CACNA2D4-CACNB3-CACNG1 variant: enables, NAS PMID:22982493
- PKD1-PKD2 Polycystin complex: enables, IDA PMID:11140688

Further genes annotated to more specific terms (1):
- TSPOAP1 (TSPO associated protein 1)
